# cAMP metabolic process

Organism: Drosophila melanogaster
Source: Gene Ontology annotations
Aspect: biological process
Evidence codes: IDA direct assay

The chemical reactions and pathways involving the nucleotide cAMP (cyclic AMP, adenosine 3',5'-cyclophosphate).

Genes annotated directly (2):
- Pde11 (Phosphodiesterase 11): involved in, IDA PMID:15673286
- Pde1c (Phosphodiesterase 1c): involved in, IDA PMID:15673286

Further genes annotated to more specific terms (15):
Ac13E Ac3 Ac76E Ac78C ACXA ACXB ACXC ACXD ACXE CG32301 CG32305 CG43373 dnc Pde8 rut

Identifier: GO:0046058
Synonyms: 3',5' cAMP metabolic process; 3',5' cAMP metabolism; 3',5'-cAMP metabolic process; 3',5'-cAMP metabolism; adenosine 3',5'-cyclophosphate metabolic process; adenosine 3',5'-cyclophosphate metabolism
Parent terms: is a purine ribonucleotide metabolic process; is a cyclic purine nucleotide metabolic process
Child terms with annotated genes: cAMP biosynthetic process (13); cAMP catabolic process (2)
